combined pituitary hormone deficiency 3
Xenopus tropicalis, Alliance of Genome Resources disease annotations

A combined pituitary hormone deficiency that has material basis in homozygous mutation in the LHX3 gene on chromosome 9q34.

Identifier: DOID:0061021
Synonyms: COMBINED PITUITARY HORMONE DEFICIENCY TYPE 3; combined pituitary hormone deficiency with rigid cervical spine; CPHD3; NON-ACQUIRED COMBINED PITUITARY HORMONE DEFICIENCY; Non-acquired combined pituitary hormone deficiency-deafness-rigid cervical spine syndrome; NON-ACQUIRED COMBINED PITUITARY HORMONE DEFICIENCY WITH SPINE ABNORMALITIES
Parent terms: is a autosomal recessive disease; is a sensorineural hearing loss; is a combined pituitary hormone deficiency
Evidence codes: IEA electronic annotation

Associated genes (1):
- lhx3 (LIM homeobox 3): implicated via orthology, IEA based on LHX3 (Hsa)
